Paneth cells, Small intestine
Mus musculus, singleCellBase

Papers: Non-equivalence of Wnt and R-spondin ligands during Lgr5+ intestinal stem cell self-renewal | Intestinal Enteroendocrine Lineage Cells Possess Homeostatic and Injury-Inducible Stem Cell Activity | A single-cell survey of the small intestinal epithelium | T helper cell cytokines modulate intestinal stem cell renewal and differentiation | Tracing the origin of adult intestinal stem cells
Tissue: Small intestine

Markers, PMID 28467820 (1):
- Defa

Markers, PMID 28686870 (1):
Defa

Markers, PMID 29144463 (1):
Mptx2

Markers, PMID 30392957 (5):
Aug4 Defa17 Defa22 Defa24 Lyz1

Markers, PMID 31092921 (1):
Lyz1
